PMC6820619-DataSheet 1.xlsx-Table S6-Table S6 List Of The Top 20 Up- And Down-Regulated Genes With The Absolute Fold Changes From THF5 Vs TP8
Homo sapiens, Enrichr library Rummagene signatures

Study: PMC6820619
Set type: gene sets mined from supplementary tables of open-access papers
Resource: https://rummagene.com/

Labelled up (38):
- GFRA2 (GDNF family receptor alpha 2)
- SYT13 (synaptotagmin 13)
- HOXD9 (homeobox D9)
- KCNJ12 (potassium inwardly rectifying channel subfamily J member 12)
- THBS1 (thrombospondin 1)
- SMIM5 (small integral membrane protein 5)
- NR4A3 (nuclear receptor subfamily 4 group A member 3)
- SCARA5 (scavenger receptor class A member 5)
- STEAP1 (STEAP family member 1)
- COL6A6 (collagen type VI alpha 6 chain)
- SACK1H (scaffolding CK1 anchoring protein H)
- RASSF6 (Ras association domain family member 6)
- IL13RA2 (interleukin 13 receptor subunit alpha 2)
- CRHR2 (corticotropin releasing hormone receptor 2)
- CPM (carboxypeptidase M)
- AMH (anti-Mullerian hormone)
- DIO2 (iodothyronine deiodinase 2)
- PTCH2 (patched 2)
- NDNF (neuron derived neurotrophic factor)
- ELN (elastin)
- EPHA7 (EPH receptor A7)
- KCNE4 (potassium voltage-gated channel subfamily E regulatory subunit 4)
- STEAP1B (STEAP family member 1B)
- RPS6KA2 (ribosomal protein S6 kinase A2)
- CILP2 (cartilage intermediate layer protein 2)
- WNT9A (Wnt family member 9A)
- KIF26B (kinesin family member 26B)
- HPGD (15-hydroxyprostaglandin dehydrogenase)
- GRPR (gastrin releasing peptide receptor)
- TRIB2 (tribbles pseudokinase 2)
- EPHX4 (epoxide hydrolase 4)
- JSRP1 (junctional sarcoplasmic reticulum protein 1)
- STAC (SH3 and cysteine rich domain)
- RSPO1 (R-spondin 1)
- CLDN2 (claudin 2)
- ACTG2 (actin gamma 2, smooth muscle)
- KCNJ18 (potassium inwardly rectifying channel subfamily J member 18)
- SRPX2 (sushi repeat containing protein X-linked 2)
